Organism: Homo sapiens
Source: Harmonizome dataset GeneRIF Biological Term Annotations
Set type: biological term
Association: gene-biological term associations from literature-supported statements describing functions of genes
Measurement: association by literature curation

Genes (675):
AGTR1 CLN5 SLC40A1 GATA4 BACE1 PSMB5 TTR AAAS EGFR KLF2 SLC2A2 FLT1 MCPH1 TFG FUBP1 TUBA1A CTSD EPOR CAV3 PMM2 PIGA PRKN PTCH1 GABRA1 ERCC5
PEX5 IKBKB PKD2 HGSNAT RANBP2 PSEN1 KCNQ2 MECP2 NPM1 GJA1 CFH ALK PITX2 CASP6 H2AX ATM CYP11B2 VPS4A PLAGL1 FNDC5 PPP1R13B MYD88 STAG2 SLC6A19 MIR34B
RAG2 RAC2 LMNA ZMYND10 FLT3LG CRLF1 FERMT1 CYP2D6 TRPM1 TXN ESR1 COQ2 LGI1 B4GALT7 BCR SMARCB1 NDC1 CLN3 FOXP3 LEP STS TAP1 NOTCH1 CALCRL BIRC5
GALR3 TREM2 RPS6KA3 TRIM71 DRD3 TWIST2 F8 TF BAX ACSL4 MIR494 SH3BP2 ROBO3 TRPV4 SRC EZH2 E2F3 CTNNA3 GBA1 HSP90AA1 RASD2 GATA1 CLCN2 GTF2H4 ADAM29
LAMTOR5 NEK2 MSH6 PPP2R5C PRKDC MOB1A SLC16A2 RUNX1 WFDC1 RAF1 CNNM2 SMC3 MYL9 KIT INTS6 MIR10A MYH14 RB1CC1 ZAP70 MAPRE3 SLC24A2 BMP1 AMOTL1 PCNA MMP7
FGFR2 RFX1 CYP21A2 TNFRSF10B CDKN2A SAA4 STAT1 SMC1A SLC26A4 TSC2 CHRNA7 SLC12A1 AURKC TRRAP BLM MC4R BANF1 ICOS RB1 COBL GSTT1 ADCY3 JAG1 PTPN11 CTNNBIP1
PGR GNAS ACVRL1 PPP1CC CEBPA SPART ATL1 CHEK1 APC AVP XPC CUL1 AK2 GSN TLR7 ARHGDIA MLH1 ADAM7 JAK2 KMT2A HLA-A TLR5 CYP3A5 KLHDC1 CD27
PRPF31 MOS BRAF ACVR2A PDPK1 LDLR RAG1 EGLN2 DDIT3 TGFB2 GNRHR PPT1 NPHS1 WDR19 ARID1B AMER1 MAPT SEPTIN4 WRNIP1 MYLK2 ANO1 MYH9 ABL1 CANT1 FAS
FGFR4 USH2A FBXO11 DCTN1 LILRB2 MIR17 MAP2K1 CYP2C9 BCL2L1 SAV1 FGFR3 ADD1 BDKRB2 VPS33A OAS1 COP1 CA2 BRCA2 CAV1 MAPK3 KLF1 F11 TNF VKORC1 MIR214
KCNJ2 FOXP2 PHF6 SOCS1 CLEC7A BCORL1 BCL2 RNF168 MTM1 SMARCA4 MX1 TP63 HIF1A SH2B3 TLR4 CACNA1A NOD2 HBP1 CDKN1B CEP290 DLX5 IL23R FMR1 SUMO3 PRNP
GATA3 RAB35 EYS ASTE1 DNAAF11 PDGFRA CEACAM16 PAX9 HLA-DRB1 MIR29C STAT3 NRXN1 ATP13A2 ETS1 MYH2 VPS13B HPRT1 KRT5 SF3B1 CNTNAP2 NBN SRSF2 LDOC1 WAS ITGB3
KCNMA1 MTRR MYOT STK11 CD40LG MED12 KDR GNRH1 PUS1 PSMB1 PARP1 KRT9 RPL22 CLN6 PCSK9 FGB CD207 ARSA DYNLRB1 BCL10 RPSA AKT1 VAV1 FCGR2A MIR143
OCRL NHEJ1 TSHR MGMT GABRB1 MTMR2 RBPJ FANCI MTOR NEWENTRY NRP2 CIC TINF2 SP1 DNMT3A PTEN MARS2 ZNF148 NUP98 KRAS KCNQ1 NPHS2 WHRN DEAF1 NF2
THRB EVC2 ASPH ITM2B OFD1 KLHL3 UNC13D MIR93 SBF2 IDH2 XPO1 TEK SETBP1 CASP9 SLX4 OCA2 SOBP AXIN2 STAR TP53BP2 IDH1 SUMO2 SPAST MIR200B ERBB3
CASP8 MTRF1 COL4A4 MC3R MYO18B DBF4 CD40 PROS1 MESP2 CFTR TSC1 ACE DSG2 CBFA2T3 TERC DNAI1 ARID1A SLC26A9 CUL3 SPATA16 CTNNB1 MSH2 CHFR TP53INP1 ADGRV1
E2F1 WFDC5 PDGFB FPR1 DLX2 NOTCH3 ACTN4 MEFV PAX5 NOTCH4 TBX3 FNIP1 PRKCD NEU2 DNAJB6 PREX2 COL1A1 MTHFD1 FLCN IL2 IL3 MUC5AC ACMSD ABCA4 FLNC
H3-3A STAT6 AGTR2 ATR EFEMP2 MLC1 CHD7 PLCZ1 NIPA1 TET2 PORCN RYR2 CLCN1 PIK3R1 RUNX1T1 NUTF2 EPM2A TLR2 F5 CD46 C12orf57 ZNF469 CD38 NKX2-5 SMARCAL1
HSPA8 ARL6 NF1 PTGS2 OSBPL3 U2AF1 VHL RPGR KRIT1 RHD MSX1 TNFRSF10A COMP PIM1 PPARG FBXW7 EIF2B4 KEAP1 IGFBP7 DPYD SMAD1 CCDC6 CASP5 TP53 GTF2F1
EGR1 SLC4A1 SLC29A1 GJB2 GCLC LHX3 ITGAV ATP7B TRMU GRM1 INPP5D METTL13 HTT VAPB PTK2 KDM5C SOD1 CDX2 CNOT3 SGCE CREBBP GLIS2 ALOXE3 IKBKG MDM2
DYSF VDR TTPA DRD2 HRAS IFT43 LCA5 ARID2 IGHV3-7 ATP2C1 COL17A1 CCND1 MKI67 APP SUPT7L RAB7A SLC1A1 LCAT TWNK MAP3K9 CXCR4 RBL2 POLH GLA MXRA5
PPP2R1A NRAS TNFRSF13B TDH LTC4S TTN MYB PLA2G4D SCN5A AICDA NOTCH2 IRF6 MRPS22 EML1 PIK3CA MYOC BAD SACS CRH RNF2 SOX11 SERPINC1 CDKL5 CUL5 MTHFR
THRA MIR421 SPOP RHO BRCA1 CYP2C19 WDR11 KAT5 PRDM5 WNK4 MRPS16 MEN1 SIX5 FLT3 ASXL1 CTNNA2 CLSPN ICAM1 BMPR2 TMPRSS3 PJVK CD59 VIM ITFG1 CD4
CC2D2A GH1 FADD PLD1 NR0B1 TNFRSF1B CBL TG TNFSF10 VPS4B WDPCP TMEM237 MYL1 PIK3R2 CST3 GPC3 NKX3-1 IGHV3-21 HFE FMO1 RAD51 AIP PTPN22 CDC73 MKS1
DSPP NDUFAF5 GABRB3 BIN1 MYC CYP1A1 MAPK1 TP73 NOS3 FSHR AHCY ERG PALLD LLGL1 CFL2 PRRT2 SBDS DNAAF19 ZRSR2 LRRK2 TAF1B IGH RELA WT1 TPRN
NKX2-1 TOPBP1 ADAM19 MET TGFBR2 CHEK2 GPIHBP1 NFATC1 CPOX ITGA5 PBRM1 TPI1 MOG DNAH5 PSEN2 CALR BECN1 RNF43 MT-ND4 PRKAB1 SMAD4 ATP7A ENPP1 CYP21A1P KLRB1
GRIN2A RPS26 CUL4B CDKN1A RET RECQL4 TMPRSS2 TWIST1 PPP1R13L PALB2 FANCM LPL ESRRB HS1BP3 TPMT SNCA SPINK1 COL4A3 IL2RA GCG CHD8 ALOX12B TECTA NSD1 BTK
WNT3A ENG H3-4 NLRP3 TIA1 PRODH ABCB1 RSPH9 FAT4 XRCC1 IL6 ADIPOQ DNMT3B CASP14 AR FPR2 PAK5 CYCS TIAL1 FLNA RNU4ATAC MIR34A HSPB8 ROR2 AGPAT2

Gene list: mutated
